Organism: Aspergillus nidulans FGSC A4
Source: Gene Ontology annotations
Aspect: cellular component
Evidence codes: IBA biological aspect of ancestor; IEA electronic annotation

Genes annotated directly (4):
- ANIA_00190: part of, IBA; IEA
- ANIA_04067 (uncharacterized protein): part of, IBA; IEA
- ANIA_08255 (uncharacterized protein): part of, IBA
- ANIA_10304 (uncharacterized protein): part of, IBA

GO term: tRNA-intron endonuclease complex
A protein complex that catalyzes the endonucleolytic cleavage of pre-tRNA, producing 5'-hydroxyl and 2',3'-cyclic phosphate termini, and specifically removing the intron.
Identifier: GO:0000214
Synonyms: SEN complex; tRNA splicing endonuclease complex
Parent terms: is a nuclear protein-containing complex; is a endoribonuclease complex
